Organism: Bacillus subtilis 168
Source: iModulonDB, dataset nicolas
Method: independent component analysis of an RNA expression compendium
Expression variance explained: 0.29%

Member genes:
- S522 (new_1507447_1507538): 5'UTR of fruR
- fruR (BSU_14380): transcription repressor [Transcription]
- fruK (BSU_14390): fructose-1-phosphate kinase [Carbohydrate transport and metabolism]
- fruA (BSU_14400): fructose-specific [[category|SW 1.2.2|PTS]], EIIABC [Carbohydrate transport and metabolism]

iModulon: FruR – Fructose iModulon
Regulator: FruR
Function: Fructose uptake and utilization
Category: Carbon
Overlap with the known regulon: precision 100%, recall 100%
